# dengue disease

Organism: Homo sapiens
Source: Alliance of Genome Resources disease annotations
Evidence codes: IAGP association of genotype and phenotype; IDA direct assay; IEP expression pattern

A viral infectious disease that results in infection, has material basis in Dengue virus (Orthoflavivirus denguei), which are transmitted by Aedes mosquito bite. The infection has symptom fever, has symptom severe headache, has symptom severe pain behind the eyes, has symptom joint pain, has symptom muscle and bone pain, has symptom rash, and has symptom mild bleeding.

Associated genes (8):
- MIR146A (microRNA 146a): marker, IEP PMID:26941580
- GC (GC vitamin D binding protein): marker, IEP PMID:19845402
- CD209 (CD209 molecule): implicated, IAGP PMID:16274635; IAGP
- MIR21 (microRNA 21): marker, IEP PMID:26941580
- IDO1 (indoleamine 2,3-dioxygenase 1): marker, IEP PMID:31821895
- FCGR2A (Fc gamma receptor IIa): implicated, IAGP PMID:26240159
- IFNL1 (interferon lambda 1): marker, IEP PMID:28238051
- F2 (coagulation factor II, thrombin): implicated, IDA PMID:22138554

Further genes annotated to more specific terms (5):
CD1D, IL21, KIR3DS1, SLC6A4, TAP2

Identifier: DOID:12205
Synonyms: Break Bone Fever; Breakbone Fever; Classical Dengue; Classical Dengue Fever; classic dengue; dengue
Parent terms: is a Flavivirus Infections; is a Viral Hemorrhagic Fevers; is a Arbovirus Infections
Child terms with annotated genes: dengue hemorrhagic fever (8)
